Organism: Danio rerio
Source: FishEnrichr library GO Biological Process GeneRIF Predicted zscore
Set type: genes predicted for the term from their co-expression with genes already linked to it

Genes (102):
ruvbl2, gli2b, smo, jupa, nucleolin, prpf8, nog1, ybx1, cdt1, tbxta, nolc1, grhl1, utp25, lig3, sfrp1a, hmgcs1, her1, aspm, igf2bp1, cad, chd7, lamb1a, carm1, krt8, tp63,
cers2b, ptbp1a, racgap1, pard6gb, ajuba, ssrp1a, elavl1a, smarcc1a, acvr1l, rad21a, snai1a, fbl, yap1, ttk, ephb4b, ncaph, dvl2, slc2a10, panx1a, slc16a1b, sec31a, dld, smarca4a, frem1b, cemip2,
myf5, pip5k1aa, fgfr1a, has2, gpc4, wee1, greb1, gli1, wls, foxa3, ror2, ctnna1, sae1, eftud2, lama1, wnt5b, efnb2b, grhl3, akap12b, crabp2b, tfap2c, ctcf, hoxb1a, sall4, hcfc1a,
anln, dlx3b, csad, mthfd1b, cyp26a1, pcna, tnpo2a, kif11, arf1, ism1, fgf3, fzd7a, chrd, cdx4, alcamb, cyp2aa9, lft1, heatr1, hes3, gspt1l, tjp3, esco2, cxadr, mttp, otx2a,
actl6a, nusap1

Gene list: regulation of cilium movement (GO:0003352)
